Organism: Homo sapiens
Source: ChEA3 tissue library, skin
Content: genes co-expressed with the factor in samples of this tissue

Co-expressed genes (299):
NKTR KMT2C NAIP RP11-124L9.2 SMG1 TIGD1 BIRC6 DDX17 KMT2A TUT4 OGT MDM4 ZNF207 MYSM1 RBM39 ZBTB37 USP34 MON2 SMG1P1 AP000347.2 ERVW-1 RBM33 BOD1L1 NF1 DNHD1
RP11-848G14.5 ARHGEF9 PARP8 BTAF1 WASH5P NR2C2 THADA SMG1P3 VPS13A AP000769.1 NSUN5P1 ZNF562 SECISBP2 ELMO1 FNBP4 UNC80 SPDYE16 DPY19L3 UBR5 ASH1L SUCLG2P4 CHD6 POLR2J2 SMAD2 HELB
SMG1P5 CCDC125 LUC7L ZNF587 TMEM161B TAS2R30 SCAF11 BRWD1 RBM5 RYR2 HECTD4 TNRC6A ATM VPS13C CCDC144BP RP11-1023L17.1 NOTCH2NLA PNISR SFMBT2 SPICE1 UBN2 GPATCH2L WDR27 CHD2 MPV17L
UBR4 HELZ POLR2J3 AGO3 ST8SIA4 GOLGA2P11 CFLAR POU2F1 SRSF11 BAZ2B TAS2R3 PARGP1 GOLGA2P5 B4GALNT2 RBM12B ZNF814 ZNF621 RP11-252A24.2 ANKRD36 ZNF780B ZNF638 POGZ MEGF11 PFN1P2 FAM241A
ARID1B DCAF16 ZNF141 BPTF ZNF736 HERC2P9 MSI2 KDM4C CEP192 SFT2D2 SPG11 RBM28 FAR2P2 ZFC3H1 MGA SREK1 TRPM3 KNTC1 PHYKPL GOLGA8A DENND11 SCART1 PHF3 SCAND2P CTD-2554C21.2
RGPD5 SNX18P3 AC024560.3 KANSL1 COA1 RGPD2 POTEI SETD5 ZNF75BP TEX9 LRRC37A4P MORC4 STAG3 MED28 CPLANE1 CCDC14 BMS1P1 ZNF780A AKAP8P1 DUXAP9 AACSP1 NPIPB4 FRYL ATR BX004987.1
ZNF445 PHF14 AC008072.1 MAPKAPK5 ACP6 CYB5R4 ZNF670-ZNF695 LRBA HLA-DQA1 ADAM22 SHROOM4 ZNF519 ADGRV1 POTEG BAGE2 AKAP9 SMCHD1 HERC2P2 TTC14 NBEA NOPCHAP1 N4BP2 RP11-275A14.1 C12orf76 ZDBF2
HERC1 APOL4 CCDC144NL TRRAP GADL1 RP11-488L18.4 RICTOR OR52D1 POTEE RBM26 FUBP1 ZNF280D BRAF ENOSF1 NFYAP1 SF3B1 STARD9 UTRN RP11-335E8.1 CEP350 LUC7L3 OR51A10P CTD-2269E23.3 OR51M1 TSHZ2
ZMYM2 MKLN1 LA16C-3G11.7 CENPC NBPF5P SLC5A3 OR8D1 REL SUCLA2P2 BMS1P22 OR51B6 DCAF8 STAG3L5P CREBZF OR51Q1 BLTP1 RP13-492C18.2 ANKHD1 MYORG FGF13 RP11-536C10.10 OR8D2 OR51J1 PCDHA4 MYH4
KCNB1 LRRC37A2 GTF2IP13 NF1P8 UGGT2 AVL9 KYNU KIAA1328 OR51I1 MED15P7 AC104389.31 ZNF655 N4BP2L2 OR8B6P AC009310.1 TPTE PARP15 AC073091.2 PCDHA3 OR51I2 SYNRG CLK3 GS1-600G8.4 RAPGEF6 EIF3FP1
RP11-601H16.1 OR8B8 RP11-42L13.3 OR8B2 ATXN3L AC000374.1 PCNX1 INTS6 INTS3 OR10D3 ATF7IP EPC1 AKAP13 TUFMP1 PCDHA8 RBM15 ANK3 NCOR1 CHD7 SHISA9 ZNF43 PCM1 MYH1 ZNF776 FAR2P1
EPHA3 SRSF1P1 SPATA31C2 SSH2 ZNF506 OR8G2P AHSA2P MYH13 FAR2P4 PRP4K TTC17 TRIM52 NIPBL OR51B8P SFPQ MACF1 RP11-345K9.3 ALK ZNF84 AL023806.1 OR8X1P CEP68 OR8B4 DYNC2H1

Transcription factor: DMTF1 (cyclin D binding myb like transcription factor 1)
